# regulation of hematopoietic stem cell proliferation

Organism: Homo sapiens
Source: Harmonizome dataset GO Biological Process Annotations 2025
Set type: biological process
Association: gene-biological process associations from curated gene annotations
Measurement: association by literature curation

Any process that modulates the frequency, rate or extent of hematopoietic stem cell proliferation. (Gene Ontology, GO_1902033)

Genes (7):
- ACE (angiotensin I converting enzyme)
- EIF2AK2 (eukaryotic translation initiation factor 2 alpha kinase 2)
- KAT7 (lysine acetyltransferase 7)
- N4BP2L2 (NEDD4 binding protein 2 like 2)
- PDCD2 (programmed cell death 2)
- THPO (thrombopoietin)
- TSC22D1 (TSC22 domain family member 1)

Link: http://amigo.geneontology.org/amigo/term/GO:1902033
